LDHD
Homo sapiens, miEAA, miRTarBase mature

microRNAs (90):
hsa-miR-150-5p hsa-miR-644a hsa-miR-5584-5p hsa-miR-302c-3p hsa-miR-224-3p hsa-miR-6822-5p hsa-miR-548f-3p hsa-miR-520d-3p hsa-miR-664a-5p hsa-miR-4707-5p hsa-miR-6504-3p hsa-miR-520e-3p hsa-miR-891a-3p hsa-miR-6733-5p hsa-miR-9500 hsa-miR-3147 hsa-miR-6883-3p hsa-miR-106b-5p hsa-miR-548e-3p hsa-miR-6739-5p hsa-miR-4700-3p hsa-miR-4302 hsa-miR-6506-5p hsa-miR-4289 hsa-miR-450a-1-3p
hsa-miR-520g-3p hsa-miR-5089-5p hsa-miR-17-5p hsa-miR-93-5p hsa-miR-3688-5p hsa-miR-4752 hsa-miR-4436a hsa-miR-548ar-3p hsa-miR-520b-3p hsa-miR-6512-5p hsa-miR-4707-3p hsa-miR-302b-3p hsa-miR-7151-3p hsa-miR-373-3p hsa-miR-520a-3p hsa-miR-4668-5p hsa-miR-4801 hsa-miR-106a-5p hsa-miR-4794 hsa-miR-4731-3p hsa-miR-454-5p hsa-miR-3190-3p hsa-miR-6750-5p hsa-miR-548az-3p hsa-miR-548u
hsa-miR-3153 hsa-miR-1261 hsa-miR-5589-5p hsa-miR-526b-3p hsa-miR-6069 hsa-miR-4694-5p hsa-miR-186-3p hsa-miR-548a-3p hsa-miR-519d-3p hsa-miR-512-3p hsa-miR-3938 hsa-miR-670-3p hsa-miR-3133 hsa-miR-506-5p hsa-miR-302d-3p hsa-miR-372-3p hsa-miR-4694-3p hsa-miR-425-5p hsa-miR-8087 hsa-miR-520h hsa-miR-522-3p hsa-miR-4425 hsa-miR-20b-5p hsa-miR-892b hsa-miR-4731-5p
hsa-miR-6778-3p hsa-miR-7108-3p hsa-miR-6077 hsa-miR-7161-5p hsa-miR-619-5p hsa-miR-5000-3p hsa-miR-520c-3p hsa-miR-3622b-5p hsa-miR-541-5p hsa-miR-302a-3p hsa-miR-186-5p hsa-miR-302e hsa-miR-7-5p hsa-miR-6833-5p hsa-miR-20a-5p
